Organism: Homo sapiens
Source: miEAA, NPInter mature

microRNAs (9):
hsa-miR-216a-3p hsa-miR-665 hsa-miR-410-3p hsa-miR-486-3p hsa-miR-374a-3p hsa-miR-485-3p hsa-miR-374b-3p hsa-miR-1251-5p hsa-miR-6884-5p

microRNA set: NMT2
